Relations of Homo sapiens CMTM7 in curated interaction databases, through Pathway Commons

CMTM7 interacts with ADTRP (IntAct/BioGRID) [PMID 32296183]; AGER (IntAct/BioGRID) [PMID 32296183]; AQP6 (IntAct/BioGRID) [PMID 32296183]; ARL13B (IntAct/BioGRID) [PMID 32296183]; B3GAT1 (IntAct/BioGRID) [PMID 32296183]; BIK (IntAct/BioGRID) [PMID 32296183]; BSCL2 (IntAct/BioGRID) [PMID 32296183]; CD74 (IntAct/BioGRID) [PMID 32296183]; CD79A (IntAct/BioGRID) [PMID 32296183]; CLSTN3 (IntAct/BioGRID) [PMID 32296183]; CREB3L1 (IntAct/BioGRID) [PMID 32296183]; DAGLA (IntAct/BioGRID) [PMID 32296183]; DNAJC1 (IntAct/BioGRID) [PMID 32296183]; ELOVL4 (IntAct/BioGRID) [PMID 32296183]; FAM174A (IntAct/BioGRID) [PMID 32296183]; FAM209A (IntAct/BioGRID) [PMID 32296183]; FFAR2 (IntAct/BioGRID) [PMID 32296183]; FRMD3 (IntAct/BioGRID) [PMID 32296183]; GGT7 (IntAct/BioGRID) [PMID 32296183]; GORAB (IntAct/BioGRID) [PMID 32296183]; HAS3 (IntAct/BioGRID) [PMID 32296183]; HIBADH (IntAct/BioGRID) [PMID 32296183]; HSD17B13 (IntAct/BioGRID) [PMID 32296183]; LDLRAD1 (IntAct/BioGRID) [PMID 32296183]; LHFPL5 (IntAct/BioGRID) [PMID 32296183].
CMTM7 interacts with LMNA (BioGRID) [PMID 24623722]; MS4A4A (IntAct/BioGRID) [PMID 32296183]; MUC1 (IntAct/BioGRID) [PMID 32296183]; PAGE1 (IntAct/BioGRID) [PMID 32296183]; PIANP (IntAct/BioGRID) [PMID 32296183]; PSMD6 (IntAct/BioGRID) [PMID 32296183]; RETREG3 (IntAct/BioGRID) [PMID 32296183]; SDC3 (BioGRID) [PMID 32296183]; SHISA3 (IntAct/BioGRID) [PMID 32296183]; SLC14A2 (IntAct/BioGRID) [PMID 32296183]; SLC30A8 (IntAct/BioGRID) [PMID 32296183]; SSMEM1 (IntAct/BioGRID) [PMID 32296183]; STX1A (IntAct/BioGRID) [PMID 32296183]; TCTA (IntAct/BioGRID) [PMID 32296183]; TEX29 (IntAct/BioGRID) [PMID 32296183]; THAP4 (IntAct/BioGRID) [PMID 32296183]; TMEM106C (IntAct/BioGRID) [PMID 32296183]; TMEM174 (IntAct/BioGRID) [PMID 32296183]; TMEM31 (BioGRID) [PMID 32296183]; TMPRSS2 (IntAct/BioGRID) [PMID 32296183]; TMX2 (IntAct/BioGRID) [PMID 32296183]; TNFRSF17 (IntAct/BioGRID) [PMID 32296183].